# ygdT iModulon

Organism: Escherichia coli K-12 MG1655
Source: iModulonDB, dataset precise1k
Method: independent component analysis of an RNA expression compendium
Expression variance explained: 0.03%

Member genes:
- ydfA (b1571): Qin prophage; DUF1391 domain-containing protein YdfA [Function unknown]
- ghoT (b4559): toxin of the GhoTS toxin-antitoxin system [Function unknown]
- ygdT (b4610): hypothetical protein

Function: Unknown
Category: Uncharacterized
